Organism: Homo sapiens
Source: Harmonizome dataset GAD Gene-Disease Associations
Set type: disease
Association: gene-disease associations curated from genetic association studies
Measurement: genetic association by data aggregation from genome-wide association and other genetic association studies

Genes (13):
SPAG17, THRA, XRCC2, RET, TSHR, NKX2-1, FOXE1, ESR1, NRG1, RAD51, XRCC3, NBN, XRCC1

Gene set: thyroid neoplasms
